# GAAUUCC

Organism: Gallus gallus
Source: miEAA, miRBase Seed family mature

microRNAs (1):
gga-miR-726-5p
